# Golgi apparatus N-glycan mannose trimming

Organism: Macaca mulatta
Source: Gene Ontology annotations
Aspect: biological process
Evidence codes: IEA electronic annotation

The trimming, in the Golgi apparatus, of the protein newly attached high-mannose-type N-glycans by mannosidases to produce paucimannose-type N-glycans.

Genes annotated directly (2):
- MAN1A1 (mannosidase alpha class 1A member 1): involved in, IEA
- MAN1A2 (mannosidase alpha class 1A member 2): involved in, IEA

Identifier: GO:1904381
Synonyms: Golgi apparatus mannose trimming; mannose trimming in Golgi apparatus; protein alpha-1,2-demannosylation in Golgi apparatus; protein alpha-1,2-demannosylation in Golgi complex
Parent terms: is a N-glycan processing
